Organism: Arabidopsis thaliana
Source: Gene Ontology annotations
Aspect: biological process
Evidence codes: IMP mutant phenotype

Genes annotated directly (4):
- AGO1 (Stabilizer of iron transporter SufD / Polynucleotidyl transferase): acts upstream of or within, IMP PMID:22623415
- HEN1 (double-stranded RNA binding protein-related / DsRBD protein-like protein): acts upstream of or within, IMP PMID:22623415
- HYL1 (dsRNA-binding domain-like superfamily protein): acts upstream of or within, IMP PMID:22623415
- KNATM (KNOX meinox protein): acts upstream of or within, IMP PMID:18398054

GO term: leaf proximal/distal pattern formation
The regionalization process within a leaf by which specific areas of cell differentiation are determined along a proximal/distal axis.
Identifier: GO:0010589
Parent terms: is a proximal/distal pattern formation
